Organism: Homo sapiens
Source: Gene Ontology annotations
Aspect: biological process
Evidence codes: IBA biological aspect of ancestor; IDA direct assay; ISS sequence or structural similarity

Genes annotated directly (3):
- ERVW-1 (endogenous retrovirus group W member 1, envelope): involved in, IDA PMID:14557543; IBA
- ERVFRD-1 (endogenous retrovirus group FRD member 1, envelope): involved in, IDA PMID:14557543; IBA
- IZUMO1 (izumo sperm-oocyte fusion 1): involved in, ISS

Shown not to apply (11):
- ERVS71-1 (endogenous retrovirus group S71 member 1, envelope): involved in, IDA PMID:14557543
- ERVK-19 (endogenous retrovirus group K member 19, envelope): involved in, IDA PMID:14557543
- HERVK_113: involved in, IDA PMID:14557543
- ERVK-8 (endogenous retrovirus group K member 8, envelope): involved in, IDA PMID:14557543
- ERVFC1-1 (endogenous retrovirus group FC1 member 1, envelope): involved in, IDA PMID:14557543
- ERVPABLB-1 (endogenous retrovirus group PABLB member 1, envelope): involved in, IDA PMID:14557543
- ERVK-21 (endogenous retrovirus group K member 21, envelope): involved in, IDA PMID:14557543
- ERVK-9 (endogenous retrovirus group K member 9): involved in, IDA PMID:14557543
- ERVK-6 (endogenous retrovirus group K member 6, envelope): involved in, IDA PMID:14557543
- Q9N2J8: involved in, IDA PMID:14557543
- ERVFC1 (endogenous retrovirus group FC1 Env polyprotein): involved in, IDA PMID:14557543

Further genes annotated to more specific terms (21):
NOS1, TCTA, SH3PXD2A, ADGRB3, ITGB1, NPHS1, KCNH1, MYMX, PTGFRN, DCSTAMP, DOCK5, CD81, DOCK2, MYMK, FER1L5, CACNA1H, ADAMTS5, CD9, ADAMTS15, ADAM12, DOCK1

GO term: syncytium formation by cell-cell fusion
The formation of a syncytium, a mass of cytoplasm containing several nuclei enclosed within a single plasma membrane, by the fusion of the plasma membranes of two or more individual cells.
Identifier: GO:0000768
Synonyms: syncytium formation by plasma membrane fusion
Parent terms: is a cell-cell fusion
Child terms with annotated genes: myoblast fusion (20); macrophage fusion (1); osteoclast fusion (4)
